epidermal cell fate specification (GO:0009957)
Danio rerio, FishEnrichr library GO Biological Process GeneRIF Predicted zscore

Set type: genes predicted for the term from their co-expression with genes already linked to it

Genes (97):
plod1a col4a5 fgfrl1b col2a1b mmp2 fgfr1a ackr3b gpc4 ybx1 aqp3a hmcn2 frem2a mmp11a bmp2a cfl1l ajuba serpinh1b nog1 septin9a tfap2a pax9 yap1 mmp14a jupa sp7
creb3l2 fgf2 fbln1 adgrg6 col18a1a wnt5b etv4 egfl6 cyp26a1 lamb1a crabp2b wnt5a dlx3b fbl cdon kremen1 tfap2c fgfr2 fras1 frem1a sae1 fzd2 itga8 snai1a cd2ap
ifitm5 prdm1a col12a1b arf1 twist3 pak2a gli2a sfrp1a hes1 prp lum id1 selenon col10a1a col1a1a wls thbs4b fgf10a ism1 sparc dlx5a snu13b col4a6 arf5 sox5
prdm5 sp9 klf6a vwa2 tp63 mmp14b bmp2b ccnd1 col12a1a prickle1b disp1 dkc1 ryk crabp2a dvl2 smo col1a1b and1 vap abcc6a and2 net1
